Gene set: H3K4me3_CD19 Primary Cells (part 3 of 3)
Species: Homo sapiens
Database: Harmonizome dataset Roadmap Epigenomics Histone Modification Site Profiles
Set type: histone modification site profile
Association: gene-histone modification site profile associations by modification of histone near gene in cell or tissue
Measurement: histone DNA-binding by ChIP-seq

Genes, continued:
RBBP8, RBFA, RBFOX2, RBKS, RBL1, RBM10, RBM11, RBM12B-AS1, RBM18, RBM19, RBM24, RBM26, RBM3, RBM34, RBM39, RBM42, RBM45, RBM47, RBM48, RBM7, RBMS1, RBMS2, RBMS3, RBMX2, RBMXL1,
RBPMS2, RBSN, RCAN1, RCBTB1, RCBTB2, RCC1L, RCN3, RCOR1, RCOR2, RDH10, RDM1, RDX, REC8, RECQL, RECQL4, RECQL5, REEP2, REEP3, REEP4, REEP5, REEP6, RELA, RELB, RELCH, RELL1,
RENBP, REPIN1, RER1, RERG, RET, RETSAT, REV1, REV3L, REX1BD, RFC1, RFC2, RFC3, RFC4, RFC5, RFESD, RFFL, RFK, RFNG, RFT1, RFWD3, RFX1, RFX7, RFX8, RFXANK, RFXAP,
RGS10, RGS2, RGS22, RGS5, RGS7, RGS9, RGS9BP, RHBDD1, RHBDD2, RHBDL3, RHBG, RHEBL1, RHNO1, RHOB, RHOBTB1, RHOD, RHOV, RHPN1, RHPN1-AS1, RHPN2, RIBC2, RIC3, RIC8B, RIDA, RIIAD1,
RILPL1, RIMKLA, RIMKLB, RIMOC1, RIMS3, RING1, RINL, RIOK1, RIOK2, RIPK2, RIPK4, RIPPLY2, RIPPLY3, RIT1, RLIM, RMI2, RMND5A, RMND5B, RND2, RNF11, RNF115, RNF121, RNF123, RNF138P1, RNF139,
RNF166, RNF169, RNF170, RNF180, RNF181, RNF185, RNF187, RNF20, RNF207, RNF25, RNF26, RNF32, RNF32-DT, RNF34, RNGTT, RNH1, RNLS, RNMT, RNPC3, RNPEP, RNPS1, RNU6ATAC, ROCK2, ROGDI, ROMO1,
ROPN1L, ROR1, RPA1, RPAP1, RPAP2, RPE, RPF1, RPF2, RPGR, RPGRIP1L, RPIA, RPL10, RPL12, RPL21, RPL21P28, RPL23AP82, RPL26L1, RPL30, RPL39, RPL39L, RPL4, RPL7A, RPL7L1, RPL9, RPN2,
RPP30, RPP38-DT, RPP40, RPPH1, RPRD1B, RPRM, RPRML, RPS12, RPS14, RPS21, RPS23, RPS25, RPS26, RPS27L, RPS28, RPS2P32, RPS5, RPS6KA5, RPS6KA6, RPS6KB1, RPS6KB2, RPS6KC1, RPS7, RPSA, RPUSD1,
RPUSD3, RPUSD4, RRAGC, RRAGD, RRM2B, RRN3, RRP1, RRP15, RRP7A, RRP7BP, RRP8, RRS1, RSAD2, RSL1D1, RSL24D1, RSPH1, RSPH14, RSPH3, RSPH4A, RSPRY1, RSRC2, RSU1, RTF1, RTKN, RTKN2,
RTL10, RTL5, RTL6, RTL8A, RTN1, RTN4, RTN4R, RTN4RL1, RTP4, RTTN, RUFY4, RUNDC3A, RUNDC3B, RUSC1, RUSC1-AS1, RUSC2, RUSF1, RUVBL1, RWDD1, RWDD2A, RWDD3, RWDD4, RXRA, RYBP, RYK,
S100A4, S100PBP, S1PR5, SAC3D1, SACK1F, SAFB, SAMD12, SAMD14, SAMD5, SAMD8, SAMTOR, SANBR, SAP130, SAP18, SAP30, SAP30BP, SAP30L, SAPCD2, SAR1B, SARM1, SARNP, SARS1, SARS2, SASH1, SASS6,
SAXO6, SAYSD1, SBDSP1, SBK1, SBSPON, SC5D, SCAF4, SCAMP1, SCAMP2, SCAMP5, SCAND3, SCAP, SCARNA17, SCCPDH, SCD, SCFD1, SCIN, SCLY, SCMH1, SCML1, SCML2, SCN1B, SCN3A, SCN3B, SCN4B,
SCN5A, SCN8A, SCNM1, SCNN1G, SCPEP1, SCRN3, SCRT2, SCUBE2, SCUBE3, SCYL2, SCYL3, SDC4, SDF2, SDF4, SDHAF2, SDHAP1, SDHAP2, SDHAP3, SDHC, SDHD, SDK1, SDR39U1, SDR42E1, SEC11C, SEC14L1,
SEC14L5, SEC16A, SEC22A, SEC22C, SEC23A, SEC23IP, SEC24A, SEC24B, SEC24C, SEC24D, SEC61A1, SEC61A2, SEC61B, SEC61G, SECISBP2, SECTM1, SEH1L, SEL1L, SELENOF, SELENOI, SELENOK, SELENOM, SELENON, SELENOS, SELENOW,
SEM1, SEMA3A, SEMA3C, SEMA4F, SEMA5A, SEMA5B, SEMA6A, SENP2, SENP7, SEPHS2, SEPSECS, SEPTIN10, SEPTIN11, SEPTIN3, SEPTIN5, SEPTIN7P2, SEPTIN7P9, SEPTIN8, SEPTIN9, SERAC1, SERGEF, SERHL, SERINC5, SERP1, SERP2,
SERPINE2, SERTAD4-AS1, SESN1, SESN3, SETBP1, SETD5, SETD6, SETD9, SETDB1, SETDB2, SEZ6L, SF3A2, SF3B2, SF3B4, SF3B5, SF3B6, SFMBT1, SFR1, SFRP2, SFT2D1, SFXN2, SFXN4, SGCB, SGCE, SGF29,
SGO1, SGO2, SGSH, SGSM1, SGSM2, SGTA, SGTB, SH2B1, SH2B3, SH2D2A, SH2D5, SH3BGRL2, SH3BP4, SH3BP5L, SH3PXD2A, SH3PXD2B, SH3RF3, SHARPIN, SHC1, SHC4, SHCBP1, SHE, SHISA3, SHISA4, SHISA5,
SHISA8, SHOX2, SHPK, SHPRH, SHQ1, SHROOM2, SIAH1, SIGLEC14, SIGLEC5, SIGLEC6, SIKE1, SIN3B, SIRAL1, SIRT2, SIRT5, SIRT6, SKA1, SKA2, SKA3, SKIC3, SKIC8, SKIL, SLAIN1, SLC10A3, SLC10A7,
SLC12A2, SLC12A4, SLC12A9, SLC13A5, SLC15A3, SLC16A1, SLC16A10, SLC16A13, SLC16A2, SLC16A5, SLC16A6, SLC16A9, SLC17A5, SLC18B1, SLC19A2, SLC1A2, SLC20A1, SLC22A15, SLC22A23, SLC22A5, SLC25A1, SLC25A14, SLC25A16, SLC25A17, SLC25A20,
SLC25A23, SLC25A24, SLC25A27, SLC25A32, SLC25A4, SLC25A43, SLC25A44, SLC25A46, SLC25A5, SLC25A53, SLC25A6, SLC26A11, SLC26A2, SLC26A5, SLC26A6, SLC27A2, SLC29A1, SLC29A2, SLC29A4, SLC2A12, SLC2A13, SLC2A4, SLC2A8, SLC30A1, SLC30A6,
SLC30A7, SLC30A9, SLC31A2, SLC35A1, SLC35A3, SLC35A4, SLC35B1, SLC35D3, SLC35E1, SLC35E2A, SLC35E2B, SLC35E4, SLC35F1, SLC35F2, SLC35F6, SLC35G1, SLC35H1, SLC36A4, SLC37A2, SLC37A4, SLC38A10, SLC38A11, SLC38A12, SLC38A6, SLC38A9,
SLC39A14, SLC40A1, SLC41A1, SLC44A1, SLC44A3, SLC45A3, SLC46A1, SLC46A2, SLC47A1, SLC48A1, SLC4A11, SLC4A1AP, SLC4A4, SLC4A8, SLC52A2, SLC5A6, SLC60A1, SLC60A2, SLC66A1, SLC66A3, SLC67A2, SLC6A20, SLC71A1, SLC71A2, SLC71A3P,
SLC7A11, SLC7A3, SLC7A6OS, SLC9A2, SLC9A6, SLC9A7P1, SLC9B1, SLCO3A1, SLCO4A1, SLCO4C1, SLF1, SLFN11, SLFN12, SLFN12L, SLFN13, SLFN5, SLIRP, SLIRP-OT1, SLIT2, SLITRK3, SLITRK5, SLK, SLMAP, SLX4, SMAD4,
SMAD5, SMAD6, SMAD9, SMAGP, SMARCA4, SMARCC2, SMARCD1, SMARCD3, SMARCE1, SMC1B, SMC2, SMC3, SMC5, SMC6, SMCR8, SMDT1, SMG5, SMG6, SMG7, SMG7-AS1, SMG9, SMIM10, SMIM10L2A, SMIM10L2B, SMIM11,
SMIM13, SMIM14, SMIM19, SMIM20, SMIM26, SMIM29, SMIM7, SMIM8, SMNDC1, SMO, SMPD3, SMTN, SMURF2, SMYD2, SMYD4, SMYD5, SNAP25, SNAP29, SNAP47, SNAPC3, SNCAIP, SNCB, SND1, SNED1, SNF8,
SNHG10, SNHG15, SNHG20, SNHG28, SNHG29, SNHG4, SNORA13, SNORA14B, SNORA16A, SNORA24, SNORA37, SNORA50C, SNORA57, SNORA7A, SNORA80B, SNORD104, SNORD116-4, SNORD15A, SNORD2, SNORD25, SNORD26, SNORD43, SNORD45A, SNORD46, SNORD49B,
SNORD50A, SNORD50B, SNORD54, SNORD58B, SNORD60, SNORD68, SNORD74, SNORD91B, SNPH, SNRNP200, SNRNP25, SNRNP40, SNRPB2, SNRPC, SNRPD2, SNRPE, SNRPF, SNTA1, SNX13, SNX14, SNX15, SNX17, SNX24, SNX30, SNX31,
SNX32, SNX5, SNX8, SOBP, SOCS4, SOCS7, SON, SORBS1, SORBS3, SORD, SOWAHA, SOWAHB, SOWAHC, SOX12, SOX2, SOX21, SOX30, SOX7, SOX8, SP2, SPA17, SPAG5, SPAG5-AS1, SPAG7, SPAG9,
SPAST, SPATA13, SPATA2, SPATA24, SPATA2L, SPATA32, SPATA33, SPATA4, SPATA6, SPATA6L, SPATA7, SPATC1, SPATC1L, SPATS2, SPC24, SPC25, SPDYA, SPECC1, SPEF2, SPG7, SPHK1, SPICE1, SPIDR, SPIN1, SPIN2B,
SPIN3, SPINDOC, SPINK2, SPIRE1, SPIRE2, SPMIP4, SPNS1, SPNS3, SPOUT1, SPP1, SPPL2B, SPR, SPRY2, SPRY3, SPRYD3, SPRYD4, SPRYD7, SPSB1, SPSB3, SPTAN1, SPTLC1, SPTSSA, SPTSSB, SPTY2D1, SRBD1,
SRCIN1, SRD5A1, SRD5A3, SREK1, SREK1IP1, SRGAP3, SRM, SRP14, SRP19, SRP54, SRPRA, SRPX, SRR, SRRD, SRRM1, SRSF11, SRSF12, SRSF6, SRXN1, SS18L1, SSBP1, SSH1, SSH2, SSH3, SSR1,
SSU72, SSX2IP, ST13, ST20-AS1, ST20-MTHFS, ST3GAL1, ST3GAL3, ST3GAL6, ST6GALNAC2, ST7-OT4, ST8SIA1, ST8SIA6, STAC, STAC2, STAG3, STAG3L2, STAG3L3, STAM, STAM2, STAMBP, STARD10, STARD3NL, STARD4, STARD5, STARD9,
STAT3, STAU2, STBD1, STC1, STEAP1B, STEAP3, STIL, STIMATE, STIMATE-MUSTN1, STING1, STIP1, STK11IP, STK25, STK3, STK32C, STK33, STK36, STK39, STK40, STMP1, STN1, STOM, STON1, STON1-GTF2A1L, STOX2,
STPG2, STRA13, STRADA, STRAP, STRIP2, STRN, STT3A, STUM, STX12, STX16, STX16-NPEPL1, STX18, STX1A, STX1B, STX2, STX4, STXBP4, STYK1, STYXL1, SUCLG1, SUCLG2, SUCO, SUGP2, SUGT1, SUGT1P1,
SUGT1P3, SULT1A1, SULT1B1, SULT4A1, SUMO1, SUMO3, SUN1, SUOX, SUPT16H, SUPT20H, SUPT3H, SUPT4H1, SUPT6H, SUPT7L, SUPV3L1, SURF1, SURF2, SURF4, SUSD4, SUV39H1, SUV39H2, SUZ12P1, SV2B, SV2C, SVBP,
SVIL, SWI5, SWT1, SYCE2, SYCP2L, SYDE2, SYF2, SYMPK, SYN2, SYN3, SYNC, SYNCRIP, SYNJ2BP, SYNJ2BP-COX16, SYNM, SYNPO2, SYP, SYS1-DBNDD2, SYT11, SYT14, SYT17, SYT3, SYT7, SYT9, SYTL2,
SZT2, TAB2, TAB3, TACO1, TADA1, TADA2A, TADA2B, TAF12, TAF13, TAF15, TAF1A, TAF2, TAF3, TAF4, TAF5, TAF5L, TAF7, TAF9, TAF9B, TAMALIN, TANGO6, TAOK1, TARDBP, TARS1, TARS2,
TARS3, TASP1, TATDN1, TATDN3, TAX1BP3, TBC1D13, TBC1D15, TBC1D17, TBC1D19, TBC1D2, TBC1D20, TBC1D23, TBC1D25, TBC1D2B, TBC1D32, TBC1D7, TBC1D8, TBC1D8B, TBC1D9, TBCC, TBCD, TBCE, TBCK, TBK1, TBL2,
TBX1, TBX18, TBX2, TBX20, TBX3, TCAF1, TCAIM, TCEAL3, TCEAL8, TCEAL9, TCEANC, TCF24, TCF25, TCF7, TCF7L1, TCN2, TCP11, TCP11L1, TCTN1, TCTN2, TDP1, TDP2, TDRD10, TDRKH, TEAD1,
TEAD2, TEAD3, TEC, TECPR1, TECPR2, TECR, TEDC2, TEFM, TEKT1, TELO2, TENM4, TENT2, TENT4A, TENT5B, TEP1, TEPSIN, TERF2, TERT, TESK1, TESMIN, TEX2, TEX261, TEX30, TEX9, TFAP2E,
TFB1M, TFB2M, TFCP2L1, TFIP11, TFPT, TGFA, TGIF1, TGM2, TGS1, THADA, THAP10, THAP4, THAP5, THAP7, THAP8, THBD, THBS4, THG1L, THNSL1, THNSL2, THOC1, THOC2, THOC5, THOC6, THOC7,
THRAP3, THRB, THSD7A, THUMPD2, THUMPD3, THYN1, TIAM1, TICAM2, TICRR, TIFA, TIGD1, TIGD3, TIGD4, TIGD6, TIMELESS, TIMM10, TIMM10B, TIMM17A, TIMM17B, TIMM21, TIMM22, TIMM23, TIMM29, TIMM44, TIMM8B,
TIMM9, TIMMDC1, TINF2, TIPIN, TIPRL, TIRAP, TJAP1, TK1, TKFC, TLCD3A, TLCD5, TLE1, TLE2, TLE3, TLE4, TLE6, TLK2, TLR5, TLR6, TM2D3, TM6SF1, TM9SF1, TM9SF3, TMCC1, TMCC3,
TMCO1, TMCO4, TMED1, TMED10, TMED3, TMED4, TMED9, TMEFF1, TMEM101, TMEM106A, TMEM106B, TMEM106C, TMEM108, TMEM117, TMEM120B, TMEM126A, TMEM128, TMEM135, TMEM143, TMEM144, TMEM147, TMEM14B, TMEM150A, TMEM150C, TMEM158,
TMEM160, TMEM161A, TMEM161B, TMEM163, TMEM167A, TMEM167B, TMEM168, TMEM169, TMEM170B, TMEM176B, TMEM177, TMEM179B, TMEM18, TMEM183A, TMEM183BP, TMEM184B, TMEM184C, TMEM201, TMEM203, TMEM204, TMEM205, TMEM208, TMEM209, TMEM214, TMEM216,
TMEM219, TMEM220, TMEM221, TMEM229B, TMEM232, TMEM240, TMEM25, TMEM250, TMEM253, TMEM255B, TMEM256, TMEM256-PLSCR3, TMEM258, TMEM266, TMEM267, TMEM273, TMEM33, TMEM37, TMEM38B, TMEM39B, TMEM41B, TMEM42, TMEM43, TMEM44, TMEM45A,
TMEM50A, TMEM50B, TMEM52, TMEM54, TMEM59, TMEM63B, TMEM63C, TMEM64, TMEM67, TMEM68, TMEM72-AS1, TMEM74, TMEM79, TMEM80, TMEM86A, TMEM8B, TMEM9, TMEM97, TMEM9B, TMOD2, TMPO, TMPPE, TMSB15A, TMSB15B, TMTC2,
TMTC3, TMTC4, TMUB2, TMX1, TMX2, TMX2-CTNND1, TMX4, TNFAIP1, TNFRSF11A, TNFRSF11B, TNFRSF25, TNFRSF6B, TNFRSF8, TNIK, TNKS, TNPO1, TNPO3, TNRC18, TNRC6A, TNS2, TOB2, TOB2P1, TOGARAM1, TOM1L2, TOMM20L,
TOMM22, TOMM40, TOMM5, TOMM7, TONSL, TOP1, TOP1MT, TOP2A, TOP2B, TOP3A, TOP6BL, TOPBP1, TOR4A, TOX, TOX2, TOX4, TP53BP1, TP53BP2, TP53TG1, TPD52L2, TPI1P2, TPK1, TPMT, TPPP, TPR,
TPRKB, TPRN, TPTEP1, TPX2, TRADD, TRAF2, TRAF3IP2, TRAF6, TRAIP, TRAK2, TRAM1L1, TRAM2, TRAP1, TRAPPC1, TRAPPC11, TRAPPC13, TRAPPC2, TRAPPC2L, TRAPPC3, TRAPPC4, TRAPPC8, TRERF1, TRHDE, TRIAP1, TRIM11,
TRIM14, TRIM2, TRIM21, TRIM23, TRIM32, TRIM35, TRIM37, TRIM4, TRIM45, TRIM52, TRIM58, TRIM59, TRIM6-TRIM34, TRIM61, TRIM68, TRIM8, TRIP11, TRIP4, TRIP6, TRMT10B, TRMT10C, TRMT11, TRMT13, TRMT1L, TRMT2B,
TRMT44, TRMT5, TRMT6, TRMT61A, TRMT61B, TRNT1, TROAP, TRPC1, TRPC4AP, TSC1, TSC2, TSC22D3, TSEN15, TSEN34, TSG101, TSHR, TSLIG1, TSLIG3A, TSN, TSNAX, TSNAX-DISC1, TSPAN15, TSPAN19, TSPAN2, TSPAN4,
TSPAN6, TSPAN7, TSPAN9, TSPYL2, TSPYL3, TSPYL4, TSR1, TSR2, TSSK6, TSTD2, TTBK2, TTC1, TTC12, TTC13, TTC14, TTC21A, TTC21B, TTC22, TTC23L, TTC28, TTC28-AS1, TTC29, TTC3, TTC31, TTC32,
TTC38, TTC39A, TTC4, TTC7B, TTC8, TTF2, TTI1, TTK, TTL, TTLL1, TTLL10, TTLL13, TTLL3, TTLL5, TTLL6, TUBA1B, TUBA1C, TUBA8, TUBB2A, TUBB4A, TUBB6, TUBBP5, TUBD1, TUBE1, TUBG2,
TUBGCP3, TUBGCP4, TUFM, TUFT1, TUG1, TULP3, TVP23B, TVP23C, TVP23C-CDRT4, TWIST1, TWIST2, TWNK, TWSG1, TXLNB, TXLNG, TXN, TXN2, TXNDC12, TXNDC16, TXNDC9, TXNL4A, TXNRD1, TXNRD2, TXNRD3, TYK2,
TYMSOS, TYRO3, TYW5, U2SURP, UACA, UAP1, UBA6, UBAP2, UBAP2L, UBE2A, UBE2C, UBE2D3, UBE2D4, UBE2F, UBE2F-SCLY, UBE2G2, UBE2Q2P1, UBE2QL1, UBE2V1, UBE2W, UBE3A, UBE4A, UBFD1, UBL4A, UBL5,
UBL7, UBLCP1, UBN1, UBN2, UBR1, UBR4, UBR7, UBTD2, UBXN10, UBXN2A, UBXN7, UBXN8, UCHL5, UCKL1, UCP1, UEVLD, UFC1, UFD1, UFL1, UFM1, UFSP2, UGDH, UGGT2, ULBP2, ULBP3,
ULK3, ULK4, UMODL1, UNC13B, UNC45A, UNC50, UNC5A, UNC5B, UNC5C, UPF3B, UPK3A, UPRT, UQCC1, UQCC2, UQCR10, UQCR11, UQCRC1, UQCRC2, UQCRQ, URB1, URB1-DT, URGCP, URGCP-MRPS24, UROD, UROS,
USE1, USF1, USF2, USF3, USH1G, USO1, USP13, USP15, USP18, USP19, USP2, USP28, USP31, USP34, USP35, USP36, USP4, USP42, USP43, USP45, USP46, USP49, USP5, USP51, USP53,
USP8, USP9X, USPL1, UTF1, UTP14A, UTP15, UTP18, UTP20, UTP6, UTS2B, UXT, VAC14, VAMP1, VAMP3, VAMP4, VAMP7, VANGL1, VANGL2, VASH1, VASN, VBP1, VCF1, VCF2, VEGFC, VEZT,
VGLL3, VIPR2, VIRMA, VMA12, VMP1, VNN2, VOPP1, VPREB1, VPS13B, VPS16, VPS18, VPS25, VPS26A, VPS26B, VPS26C, VPS28, VPS33A, VPS33B, VPS35, VPS37A, VPS4A, VPS4B, VPS50, VPS53, VPS54,
VRK2, VSIG10, VSTM4, VTI1A, VTI1B, VTRNA2-1, VWA1, VWA2, VWA5A, VWA8, WAPL, WARS1, WARS2, WASHC2A, WASHC5, WBP11, WBP1L, WBP2NL, WDFY3, WDFY4, WDHD1, WDR1, WDR12, WDR13, WDR17,
WDR18, WDR20, WDR25, WDR26, WDR27, WDR3, WDR38, WDR4, WDR45, WDR48, WDR49, WDR5, WDR53, WDR55, WDR59, WDR5B, WDR62, WDR7, WDR73, WDR75, WDR77, WDR83OS, WDR86, WDR89, WDR90,
WDR93, WDSUB1, WFS1, WHAMMP2, WIF1, WIPF2, WIPF3, WNK3, WNT3, WNT4, WNT5A, WNT6, WNT9A, WNT9B, WRN, WSCD1, WSCD2, WWC1, WWC2, WWC2-AS2, WWC3, WWOX, WWTR1-AS1, XAF1, XK,
XKR6, XKR7, XKR8, XPC, XPNPEP1, XPO4, XPO7, XPOT, XRCC2, XRCC3, XRCC4, XRCC6, XRN1, XXYLT1, XYLB, XYLT2, YAE1, YARS2, YBEY, YBX3P1, YDJC, YEATS4, YES1, YIPF1, YIPF3,
YIPF5, YJU2, YJU2B, YME1L1, YRDC, YTHDF1, YTHDF3, YWHAG, YWHAH, ZBBX, ZBED3, ZBED5, ZBED8, ZBTB1, ZBTB21, ZBTB26, ZBTB35, ZBTB39, ZBTB4, ZBTB43, ZBTB44, ZBTB45, ZBTB47, ZBTB49, ZBTB6,
ZBTB8B, ZC2HC1A, ZC3H12C, ZC3H13, ZC3H15, ZC3H18, ZC3H3, ZC3H6, ZC3H7A, ZC3HC1, ZCCHC17, ZCCHC18, ZCCHC24, ZCCHC8, ZCCHC9, ZDBF2, ZDHHC1, ZDHHC12, ZDHHC13, ZDHHC16, ZDHHC2, ZDHHC21, ZDHHC22, ZDHHC23, ZDHHC24,
ZDHHC3, ZDHHC4, ZDHHC6, ZDHHC7, ZDHHC8, ZDHHC8BP, ZER1, ZFAND1, ZFAND2B, ZFAND3, ZFAT, ZFP1, ZFP14, ZFP2, ZFP3, ZFP30, ZFP37, ZFP41, ZFP62, ZFP69, ZFP90, ZFPL1, ZFPM2, ZFTA, ZFYVE16,
ZFYVE21, ZFYVE9, ZGPAT, ZHX1-C8orf76, ZIC2, ZIK1, ZKSCAN7, ZMAT3, ZMAT5, ZMIZ1, ZMPSTE24, ZMYM1, ZMYM4, ZMYM5, ZMYND19, ZNF10, ZNF112, ZNF114, ZNF12, ZNF132, ZNF133, ZNF138, ZNF140, ZNF143, ZNF148,
ZNF154, ZNF155, ZNF160, ZNF165, ZNF17, ZNF174, ZNF177, ZNF18, ZNF181, ZNF182, ZNF184, ZNF20, ZNF22, ZNF22-AS1, ZNF221, ZNF223, ZNF226, ZNF23, ZNF232, ZNF233, ZNF234, ZNF235, ZNF239, ZNF24, ZNF248,
ZNF25, ZNF250, ZNF252P, ZNF252P-AS1, ZNF254, ZNF256, ZNF257, ZNF26, ZNF260, ZNF264, ZNF266, ZNF271P, ZNF273, ZNF277, ZNF284, ZNF285, ZNF286A, ZNF286B, ZNF287, ZNF3, ZNF30, ZNF300, ZNF302, ZNF32, ZNF321P,
ZNF322, ZNF324, ZNF324B, ZNF331, ZNF333, ZNF334, ZNF33B, ZNF341, ZNF343, ZNF346, ZNF35, ZNF354A, ZNF354B, ZNF354C, ZNF358, ZNF362, ZNF365, ZNF367, ZNF37A, ZNF37BP, ZNF382, ZNF385A, ZNF385B, ZNF391, ZNF396,
ZNF397, ZNF398, ZNF408, ZNF41, ZNF414, ZNF417, ZNF420, ZNF426, ZNF428, ZNF431, ZNF432, ZNF433, ZNF436-AS1, ZNF438, ZNF440, ZNF442, ZNF443, ZNF444, ZNF446, ZNF45, ZNF451, ZNF460, ZNF461, ZNF468, ZNF470,
ZNF471, ZNF473, ZNF485, ZNF486, ZNF491, ZNF492, ZNF493, ZNF496, ZNF497, ZNF501, ZNF503-AS2, ZNF510, ZNF512, ZNF519, ZNF524, ZNF525, ZNF527, ZNF528, ZNF529, ZNF530, ZNF540, ZNF543, ZNF544, ZNF546, ZNF548,
ZNF559-ZNF177, ZNF560, ZNF561, ZNF562, ZNF565, ZNF566, ZNF568, ZNF57, ZNF573, ZNF574, ZNF575, ZNF576, ZNF577, ZNF582, ZNF585A, ZNF586, ZNF587, ZNF594, ZNF597, ZNF599, ZNF600, ZNF605, ZNF607, ZNF610, ZNF613,
ZNF614, ZNF615, ZNF616, ZNF618, ZNF619, ZNF620, ZNF621, ZNF622, ZNF623, ZNF624, ZNF627, ZNF629, ZNF630, ZNF639, ZNF653, ZNF658, ZNF660, ZNF662, ZNF664, ZNF664-RFLNA, ZNF667, ZNF670, ZNF670-ZNF695, ZNF671, ZNF675,
ZNF677, ZNF682, ZNF684, ZNF689, ZNF69, ZNF691, ZNF696, ZNF697, ZNF7, ZNF700, ZNF702P, ZNF71, ZNF710, ZNF721, ZNF726, ZNF738, ZNF74, ZNF746, ZNF747, ZNF749, ZNF75D, ZNF76, ZNF761, ZNF763, ZNF765,
ZNF767P, ZNF77, ZNF774, ZNF775, ZNF778, ZNF781, ZNF782, ZNF783, ZNF786, ZNF79, ZNF8, ZNF800, ZNF804A, ZNF808, ZNF81, ZNF813, ZNF815P, ZNF816, ZNF816-ZNF321P, ZNF823, ZNF829, ZNF83, ZNF830, ZNF835, ZNF837,
ZNF84, ZNF843, ZNF845, ZNF846, ZNF853, ZNF860, ZNF875, ZNF878, ZNF879, ZNF883, ZNF890P, ZNF99, ZNG1A, ZNG1B, ZNHIT1, ZPR1, ZRANB3, ZSCAN1, ZSCAN12, ZSCAN16, ZSCAN2, ZSCAN20, ZSCAN21, ZSCAN22, ZSCAN23,
ZSCAN25, ZSCAN30, ZSCAN31, ZSCAN32, ZSCAN9, ZSWIM1, ZSWIM2, ZSWIM3, ZSWIM5, ZSWIM6, ZSWIM7, ZUP1, ZW10, ZWILCH, ZYG11B, ZYX, ZZZ3
